Disease: primary ciliary dyskinesia 3
Species: Rattus norvegicus
Database: Rat Genome Database disease ontology annotations
Description: A primary ciliary dyskinesia that is characterized by autosomal recessive inheritance with outer dynein arm defect, ciliary akinesia and variable occurence of situs inversus and has material basis in homozygous or compound heterozygous mutation in the DNAH5 gene on chromosome 5p15.
Identifier: DOID:0110599
Synonyms: CILD3; DNAH5-RELATED CONDITION; primary ciliary dyskinesia 3, with or without situs inversus
Parent terms: is a primary ciliary dyskinesia
Evidence codes: ISO sequence orthology; ISS sequence or structural similarity

Genes annotated directly (4):
- Crebbp (CREB binding lysine acetyltransferase): ISO from ClinVar PMID:25741868
- Dnah5 (dynein, axonemal, heavy chain 5): ISO from CTD; ISO from OMIM; ISO from ClinVar PMID:11062149; 1 more
- Dnah7 (dynein, axonemal, heavy chain 7): ISO from ClinVar PMID:25741868
- Gipc3 (GIPC PDZ domain containing family, member 3): ISO from ClinVar PMID:25741868

Genes annotated directly: ISO from ClinVar (5):
- Ccdc40 (coiled-coil domain 40 molecular ruler complex subunit)
- Gas2l2 (growth arrest-specific 2 like 2)
- Mcidas (multiciliate differentiation and DNA synthesis associated cell cycle protein)
- Mpeg1 (macrophage expressed 1)
- Nfkb1 (nuclear factor kappa B subunit 1)
